GO term: chromatin-protein adaptor activity
Species: Gallus gallus
Database: Gene Ontology annotations
Description: An adaptor activity that brings together a protein and a region of the chromatin, such as a nucleosome, to establish or maintain the chromatin localization of the protein, or the complex to which it belongs.
Identifier: GO:0140463
Synonyms: chromatin adaptor; chromatin adaptor activity; chromatin receptor; chromatin-protein adaptor; protein-chromatin adaptor activity
Parent terms: is a protein-macromolecule adaptor activity
Child terms with annotated genes: histone reader activity (73)
Aspect: molecular function
Evidence codes: IBA biological aspect of ancestor; IEA electronic annotation; ISS sequence or structural similarity

Genes annotated directly (5):
- HTATSF1 (HIV-1 Tat specific factor 1): enables, IBA; IEA
- NBN (nibrin): enables, IEA; ISS
- RAD17 (RAD17 checkpoint clamp loader component): enables, IBA; IEA
- TOPBP1 (topoisomerase (DNA) II binding protein 1): enables, IBA; IEA
- UVSSA (UV stimulated scaffold protein A): enables, ISS

Genes annotated directly: enables, IEA (10):
- ZNF618 (zinc finger protein 618)
- TNRC18 (trinucleotide repeat containing 18)
- PHF13 (PHD finger protein 13)
- TRIM28 (tripartite motif containing 28)
- H2AX (H2A.X variant histone)
- KLF12 (Kruppel-like factor 12)
- GLYR1 (glyoxylate reductase 1 homolog)
- LBR (lamin B receptor)
- RPA1 (replication protein A1)
- ERCC6 (ERCC excision repair 6, chromatin remodeling factor)

Genes annotated directly: enables, IBA (4):
- BAZ2A (bromodomain adjacent to zinc finger domain 2A)
- MBD2 (methyl-CpG binding domain protein 2)
- DNTTIP1 (deoxynucleotidyltransferase terminal interacting protein 1)
- MBD3 (methyl-CpG binding domain protein 3)

Further genes annotated to more specific terms (71):
- A0A8V0ZSY5
- ATAD2B (ATPase family, AAA domain containing 2B)
- ATRX (ATRX, chromatin remodeler)
- BRD1 (bromodomain containing 1)
- BRD2 (bromodomain containing 2)
- BRD3 (bromodomain containing 3)
- BRD4 (bromodomain containing 4)
- BRD7 (bromodomain containing 7)
- BRD9 (bromodomain containing 9)
- BRPF1 (bromodomain and PHD finger containing 1)
- BRPF3 (bromodomain and PHD finger containing 3)
- CBX1 (chromobox 1)
- CBX2 (chromobox 2)
- CBX3 (chromobox 3)
- CBX5 (chromobox 5)
- CBX8 (chromobox 8)
- CDYL (chromodomain Y-like)
- CHD1L (chromodomain helicase DNA binding protein 1 like)
- CHD5 (chromodomain helicase DNA binding protein 5)
- DNMT1 (DNA methyltransferase 1)
- DPF2 (double PHD fingers 2)
- FMR1 (Fragile X messenger ribonucleoprotein 1)
- HDGFRP2 (hepatoma-derived growth factor-related protein 2)
- ING1 (inhibitor of growth family member 1)
- ING3 (inhibitor of growth family member 3)
- ING4 (inhibitor of growth family member 4)
- JADE1 (jade family PHD finger 1)
- JADE2 (jade family PHD finger 2)
- JARID2 (jumonji and AT-rich interaction domain containing 2)
- KDM4A (lysine demethylase 4A)
- KMT2E (lysine methyltransferase 2E)
- L3MBTL1 (L3MBTL histone methyl-lysine binding protein 1)
- L3MBTL2 (L3MBTL histone methyl-lysine binding protein 2)
- LRWD1 (leucine rich repeats and WD repeat domain containing 1)
- MLLT10 (myeloid/lymphoid or mixed-lineage leukemia; translocated to, 10)
- MLLT3 (MLLT3, super elongation complex subunit)
- MLLT6 (MLLT6, PHD finger domain containing)
- MORC4 (MORC family CW-type zinc finger 4)
- MPHOSPH8 (M-phase phosphoprotein 8)
- MSH6 (mutS homolog 6)
- MSL3 (MSL complex subunit 3)
- MTF2 (metal response element binding transcription factor 2)
- NCAPD3 (non-SMC condensin II complex subunit D3)
- NCAPG2 (non-SMC condensin II complex subunit G2)
- PHF14 (PHD finger protein 14)
- PHF19 (PHD finger protein 19)
- PHF2 (PHD finger protein 2)
- PHIP (pleckstrin homology domain interacting protein)
- PWP1 (PWP1 homolog, endonuclein)
- PYGO1 (pygopus family PHD finger 1)
- RAG2 (recombination activating gene 2)
- RNF169 (ring finger protein 169)
- SGF29 (SAGA complex associated factor 29)
- SPIN1 (spindlin 1)
- SPIN1L (spindlin 1 like)
- STK38 (serine/threonine kinase 38)
- SUV39H2 (suppressor of variegation 3-9 homolog 2)
- SUZ12 (SUZ12 polycomb repressive complex 2 subunit)
- TAF3 (TATA-box binding protein associated factor 3)
- TAF7 (TATA-box binding protein associated factor 7)
- TDRD3 (tudor domain containing 3)
- THAP8 (THAP domain containing 8)
- TP53BP1 (tumor protein p53 binding protein 1)
- TRIM24 (tripartite motif containing 24)
- TTLL12 (tubulin tyrosine ligase like 12)
- UHRF1 (ubiquitin like with PHD and ring finger domains 1)
- UIMC1 (ubiquitin interaction motif containing 1)
- YEATS2 (YEATS domain containing 2)
- YEATS4 (YEATS domain containing 4)
- ZMYND11 (zinc finger MYND-type containing 11)
- ZMYND8 (zinc finger MYND-type containing 8)
